# MP_DECREASED_CELL_CHEMOTAXIS

Organism: Mus musculus
Source: MSigDB 2026.2.Mm, Mammalian Phenotype Ontology

reduction in the directed movement response of a motile cell guided by a specific chemical concentration gradient; movement may be towards a higher concentration (positive chemotaxis) or towards a lower concentration (negative chemotaxis)

Members (11):
- Ager (advanced glycosylation end product-specific receptor)
- Arhgap45 (Rho GTPase activating protein 45)
- Arhgef7 (Rho guanine nucleotide exchange factor)
- Cav1 (caveolin 1, caveolae protein)
- Gmfg (glia maturation factor, gamma)
- Nfkb2 (nuclear factor of kappa light polypeptide gene enhancer in B cells 2, p49/p100)
- Plec (plectin)
- Rab13 (RAB13, member RAS oncogene family)
- Spp1 (secreted phosphoprotein 1)
- Tmem102 (transmembrane protein 102)
- Vcam1 (vascular cell adhesion molecule 1)

Exact source: MP:0011825
